Organism: Mus musculus
Source: Rat Genome Database disease ontology annotations
Evidence codes: IAGP association of genotype and phenotype; ISO sequence orthology

Genes annotated directly (3):
- Ldb3 (LIM domain binding 3): ISO PMID:24878509
- Dmpk (dystrophia myotonica-protein kinase): IAGP from MouseDO; ISO from OMIM; ISO from ClinVar PMID:18414213; 1 more
- Rbfox2 (RNA binding protein, fox-1 homolog (C. elegans) 2): ISO PMID:32109384

Further genes annotated to more specific terms (2):
- Hmgn2 (high mobility group nucleosomal binding domain 2)
- Pitx2 (paired-like homeodomain transcription factor 2)

Disease: myotonic dystrophy type 1
A myotonic disease that is characterized by progressive muscle wasting and weakness affecting the distal skeletal and smooth muscles of lower legs, hands, neck, and face along with myotonia and cataracts and has material basis in the autosomal dominant inheritance of the DMPK gene containing an expansion of a CTG trinucleotide repeat in the non-coding region.
Identifier: DOID:11722
Synonyms: congenital myotonic dystrophies; congenital myotonic dystrophy; DM; DM1; dystrophia myotonica; dystrophia myotonica 1
Parent terms: is a myotonic disease; is a Nervous System Heredodegenerative Disorders
Child terms with annotated genes: Axenfeld-Rieger syndrome type 1 (2)
